Organism: Homo sapiens
Source: ChEA3 tissue library, pancreas
Content: genes co-expressed with the factor in samples of this tissue

Co-expressed genes (300):
NEURL1, RAP1GAP2, SYT7, SEZ6L, NEUROD1, CNIH2, CELF3, NKX2-2, GNAO1, MAP6, FOXA2, TMEM63C, CRMP1, PTPRN2, CDK5R2, FAM222A, MAFB, C14orf132, KCNH2, KCNJ11, SLC8A2, ADGRA1, ISL1, CD200, FEV,
PTPRN, KIF5C, RUNDC3A, IRX2, VWA5B2, SPTBN4, UBE2QL1, SLC29A4, CACNA2D1, APLP1, BACE1, INA, FAM174B, PRR18, PGRMC2, MAGEL2, AMPH, SCAMP5, SCG3, GCH1, SEZ6L2, NKX6-1, SYN1, C1QL1, PAX6,
RXFP3, MAPRE3, PDX1, RP11-40A7.2, SMPD1, XKR7, RTL5, ST6GALNAC5, MLXIPL, PPP1R1A, DIP2C, ATP2A3, SST, CERK, GAD2, CDH22, ABCC8, PELI3, SSTR1, PHF2, KCNK16, MAN1A1, ZFTA, NACAD, VPS37A,
TOLLIP, SCRT1, WNT4, PABPC5, IRF2BP2, RIMBP2, ARX, MAPK8IP2, TSHZ1, RASA4, RTN1, ID4, UNC13A, MAN1C1, KIF1A, ARNT2, MRFAP1, MXRA7, PSD, RGS9, WFS1, GGA2, GNAS, TERF2IP, STMN2,
NDFIP1, TENM3, ATP6V0A1, TTR, HEPACAM2, SEC11C, GRIK5, MAST1, TUNAR, CAMK2B, SIX2, CALY, ADCY1, INS, KIAA0408, GSTM3P1, KCNK3, MOB1B, UCN3, SCGN, KCNH6, GABRB3, SNAP91, ABHD15, NYAP1,
PNMA1, DSP, RASD1, ATP6V1B2, MYO1D, ZSCAN18, PDZRN3, UBL3, CD99, UBXN4, ST8SIA3, MNX1, GPR142, CACNA2D2, TMEM164, STBD1, GNG4, CXXC4, CLCN4, CPLX2, KCTD12, MYT1, TUSC3, PAPSS2, WASL,
APH1B, KLHDC8A, ZCCHC18, ENO2, CACNG5, CNGA3, UCHL1, DACH1, SYT11, TPD52, FMN2, TMEM179, ANKH, SCARB2, PGBD5, ZNF204P, SH3GL2, LDLRAP1, GPR148, NUDT9, RNF130, DLG4, CHGA, SMARCA2, BSN,
MEGF9, QDPR, FBXL16, PCSK1N, CDIP1, INS-IGF2, ATP6AP1, ADCYAP1, ZNF853, MADD, PDXP, BEX1, HOOK1, STXBP1, ARHGAP44, ERO1B, LGI3, GSE1, PTP4A3, GCK, AMPD2, IDS, RTN4RL1, OLFM1, DUSP8,
CD81, STX1A, SGCB, MAPK8IP1, PPP3CB, TMEM59, ACSL1, MTCL3, PABIR1, PCSK2, PPP1R3F, TSPAN7, MARCHF8, YPEL2, NFASC, SLC4A8, NRSN2, PI4KA, C2CD4A, NCAM1, MICU3, NPM2, FAR2P2, TMOD2, GNG2,
NRCAM, RCAN3, FOXO1, MEIS2, TPRG1L, CHST8, BTG1, SALL2, SMAD7, EDARADD, ELAVL4, CDKN1C, PLCXD3, ZMIZ1, CDK5R1, OLIG3, RRAGA, PCDHB15, HADH, KNDC1, EPB41L3, SLC22A17, GALNT8, RAB9B, BSPRY,
MYEF2, OLFM2, IQSEC1, OCIAD1, RCAN2, IGSF1, CD63, VWA5A, GPR27, PRRT3, AGT, RASGRF1, NECAB2, ITM2B, BMP5, FTCD, TRIQK, MAFA, GRSF1, TCEAL3, ELAPOR1, SLC7A2, KLHL42, AP3B2, MRGPRE,
PARM1, EMC10, SEZ6, SIM1, LY6H, CRELD1, ELOVL4, CREBL2, FGF17, ACTL6B, NEO1, FOXP4, FGF14, GRM4, CLU, CHRNB2, CALM1, TMEM151B, PLPPR2, MTUS2, PNMA3, NR0B1, TSPYL4, GDAP1L1, HPN

Transcription factor: INSM1 (INSM transcriptional repressor 1)
